Transcription factor: ZXDC (ZXD family zinc finger C)
Species: Homo sapiens
Database: ChEA3 tissue library, innate immunity
Content: genes co-expressed with the factor in samples of this tissue

Co-expressed genes (300):
BRPF1, SH2B3, DNM2, GGA3, GRK2, RREB1, PIP4P1, ZNF646, ARHGEF1, KLF13, RELT, HNRNPA1P49, FMNL1, PLEKHM1, C15orf62, PI4KA, RARA, LRCH4, CHPF2, SH3TC1, ZSWIM8, PLEKHM1P1, DENND4B, SLC26A1, RGL4,
ARRDC2, KCNC3, LTB4R2, FCHSD1, CSNK1G2, PPP6R1, KCNAB2, RNF166, KLF16, DCAF15, ICOSLG, TEPSIN, TSSK4, STK11IP, MYO1F, PARVG, SLC10A3, TPT1, PRMT2IP, ACIN1, TRAPPC14, USP4, ZNF384, WDTC1, DGKZ,
PTPRE, AC125232.1, INO80E, IKBKB, MYO9B, RING1, MEF2A, GGA1, INPPL1, RIN3, MYO15B, AVPR2, MAP2K7, TATDN2, DOCK2, BAHD1, SH3BP2, HMGXB3, EXOC3, CLN8, EME2, BRD2, TMEM127, E2F4, FBRS,
ANKRD13D, TGFB1, PLCB3, SH2B1, UBN1, ZFP36L2, MAN2C1, ZBTB7B, AKNA, KAT8, PSD4, ZYX, RP13-104F24.3, MBP, CLCN7, SETD1B, NBPF10, WAS, TFE3, ATP2A3, MAN2A2, DNAH1, NRROS, TNK2, RASAL3,
MAPK8IP3, WDR81, TMC8, GRK6, CTDSP1, MKNK2, STAT6, PLCB2, FAM78A, PLEC, LRP5L, TRERF1, CERS2, SPI1, ZBTB40, TADA2B, P2RX1, SUN2, TLN1, LDB1, SYVN1, DNASE1L1, PLEKHO2, POLG, ZZEF1,
RCC2, GZF1, NADSYN1, SEC16A, MT-CO3, PNPLA2, ZNF335, ARRB2, GLI4, MACROH2A1, TEP1, CRTC2, CSGALNACT2, TMEM184B, CUX1, ZDHHC7, TRAPPC10, ARHGAP17, PTPN18, PPP1R12C, REPS1, RXRB, PACSIN2, ATG2A, ZMIZ2,
ANAPC2, MEF2D, PHKA2, INO80B, TTC7A, ZDHHC8, NBEAL2, CAMTA2, QRICH1, PCNX3, NPHP4, ZNF746, MAP3K2, SH3BP1, GMIP, FBXO9, BAG6, PER1, TEX261, MOGS, TLE3, CYP2D6, GAB3, C5AR1, MAP3K3,
RFX1, FHIP1B, PRKCB, FBXO33, PCYT1A, FERMT3, WDR91, MED12, MZF1, GNA12, TGFBRAP1, NCKAP5L, CARD19, RCOR1, NR1H2, ZNF628, CAPN15, DELE1, TYK2, MAEA, GNAI2, RAPGEF1, GABARAPL1, GBA2, ARF6,
TMEM259, LDLRAD2, PIK3R5, RXRA, MAN2B1, RAB5C, AKIRIN2, DEDD2, TMEM214, GAK, KDM5C, ZNF865, ATP11A, MTCO3P29, PLXNB2, SSH1, SMG5, CPT1A, IL17RA, PDPR, MNT, CCNL1, WDR33, SLC22A15, RP4-816N1.8,
INTS6L, RP11-958N24.1, FBXW4P1, MBD1, RBM38, SLC6A6, IQSEC1, FOXO4, GIGYF1, MTMR10, SLC8B1, TBC1D20, CICP14, ZNF516, TATDN2P2, RNF135, TPD52L2, TTC31, WDR37, AC012358.4, DAGLB, RP13-104F24.1, ESRRA, DNHD1, SLC23A2,
LENG8, FOXP4, PPIP5K1, LY6G5B, DHX34, FAM229A, ARAF, GRAMD4, HCLS1, KRR1P1, TRAPPC12, EML3, MAFB, ABHD17A, XYLT1, PHAF1, TPRG1L, PPP2R5A, RGL2, UPF1, AP3D1, MEPCE, PIK3CD, CSK, CARD8,
SCAMP4, ERMN, TGOLN2, RELCH, ATF6B, SGK1, ATXN2L, CLDN15, RPS11, BMF, PDPK2P, CREB3L2, SNX1, CPSF1, KMT2D, RUNX1, SLC36A1, CTD-2010I16.1, CTBP1, OXA1L, USP36, LINGO3, FAM120A, EHBP1L1, RNF44
